# response to gamma radiation (GO:0010332)

Organism: Caenorhabditis elegans
Source: WormEnrichr library GO Biological Process 2018
Set type: genes annotated to a Gene Ontology biological process

Genes (13):
cku-70, cku-80, clec-47, cyp-14A5, irg-6, K08D8.5, mul-1, parg-1, parg-2, srlf-34, tank-1, umps-1, wrn-1
